Organism: Gallus gallus
Source: Gene Ontology annotations
Aspect: biological process
Further genes annotated only to more specific terms: 775
Evidence codes: IBA biological aspect of ancestor; IEA electronic annotation; ISS sequence or structural similarity

Genes annotated directly (2):
- GATA3 (GATA binding protein 3): involved in, ISS; IEA
- CDKN2AIP (CDKN2A interacting protein): involved in, IBA; IEA

Genes annotated directly: involved in, IEA (11):
IKBKE, VPS35, SBNO1, LIMS1, DLL1, LOC107051846, KDR, RNF220, TEK, ILK, ADAM17

GO term: positive regulation of signal transduction
Any process that activates or increases the frequency, rate or extent of signal transduction.
Identifier: GO:0009967
Synonyms: up regulation of signal transduction; up-regulation of signal transduction; upregulation of signal transduction
Parent terms: is a regulation of signal transduction; is a positive regulation of cell communication; is a positive regulation of signaling; is a positive regulation of response to stimulus
Regulates: positively regulates signal transduction
Child terms with annotated genes: positive regulation of cytokine-mediated signaling pathway (21); positive regulation of abscisic acid-activated signaling pathway (1); positive regulation of platelet-derived growth factor receptor signaling pathway (5); positive regulation of Wnt signaling pathway (83); positive regulation of vascular endothelial growth factor receptor signaling pathway (3); positive regulation of lipopolysaccharide-mediated signaling pathway (7); positive regulation of insulin-like growth factor receptor signaling pathway (1); positive regulation of fibroblast growth factor receptor signaling pathway (6); positive regulation of G protein-coupled receptor signaling pathway (15); positive regulation of Notch signaling pathway (23); positive regulation of smoothened signaling pathway (21); positive regulation of insulin receptor signaling pathway (10); positive regulation of antigen receptor-mediated signaling pathway (12); positive regulation of neurotrophin TRK receptor signaling pathway (2); positive regulation of Fc receptor mediated stimulatory signaling pathway (3); positive regulation of growth hormone receptor signaling pathway (1); positive regulation of pattern recognition receptor signaling pathway (45); positive regulation of transmembrane receptor protein serine/threonine kinase signaling pathway (50); positive regulation of glutamate receptor signaling pathway (3); positive regulation of vascular endothelial growth factor signaling pathway (10); positive regulation of ERBB signaling pathway (19); positive regulation of ephrin receptor signaling pathway (1); positive regulation of sphingolipid mediated signaling pathway (1); positive regulation of intracellular signal transduction (552); positive regulation of glucose mediated signaling pathway (2); positive regulation of receptor signaling pathway via STAT (23); positive regulation of excitatory postsynaptic potential (4); positive regulation of integrin-mediated signaling pathway (7); positive regulation of apoptotic signaling pathway (45); positive regulation of semaphorin-plexin signaling pathway (1)
